# dilated cardiomyopathy 1V

Organism: Rattus norvegicus
Source: Rat Genome Database disease ontology annotations
Evidence codes: ISO sequence orthology

A dilated cardiomyopathy that has material basis in mutation in the PSEN2 gene on chromosome 1q31-q42.

Genes annotated directly (1):
- Psen2 (presenilin 2): ISO from CTD; ISO from OMIM; ISO from ClinVar PMID:14623725

Identifier: DOID:0110427
Synonyms: CMD1V
Parent terms: is a autosomal dominant disease; is a dilated cardiomyopathy
